renal tubule development
Danio rerio, Gene Ontology annotations

The progression of the renal tubule over time from its formation to the mature form. A renal tubule is a tube that filters, re-absorbs and secretes substances to rid an organism of waste and to play a role in fluid homeostasis.

Identifier: GO:0061326
Parent terms: is a tube development; is a epithelium development; part of renal system development
Child terms with annotated genes: renal tubule morphogenesis (13); nephron tubule development (27)
Aspect: biological process
Evidence codes: IMP mutant phenotype

Genes annotated directly (2):
- nek8 (NIMA-related kinase 8): acts upstream of or within, IMP PMID:12421721
- tulp3 (TUB like protein 3): acts upstream of or within, IMP PMID:35397207

Further genes annotated to more specific terms (29):
- bnc2 (basonuclin zinc finger protein 2)
- efhc2 (EF-hand domain containing 2)
- emx1 (empty spiracles homeobox 1)
- etv4 (ETS variant transcription factor 4)
- etv5a (ETS variant transcription factor 5a)
- ezh2 (enhancer of zeste 2 polycomb repressive complex 2 subunit)
- fgf1a (fibroblast growth factor 1a)
- fn1a (fibronectin 1a)
- gdnfa (glial cell derived neurotrophic factor a)
- gla (galactosidase, alpha)
- gldc (glycine decarboxylase)
- hand2 (heart and neural crest derivatives expressed 2)
- ift74 (intraflagellar transport 74)
- ift88 (intraflagellar transport 88 homolog)
- irx3b (iroquois homeobox 3b)
- kif26ba (kinesin family member 26Ba)
- klhl3 (kelch like family member 3)
- ocrl (OCRL inositol polyphosphate-5-phosphatase)
- osr1 (odd-skipped related transcription factor 1)
- pkd2 (polycystic kidney disease 2)
- ponzr1 (plac8 onzin related protein 1)
- prkci (protein kinase C, iota)
- sim1a (SIM bHLH transcription factor 1a)
- tbx2a (T-box transcription factor 2a)
- tbx2b (T-box transcription factor 2b)
- tcf21 (transcription factor 21)
- tfap2a (transcription factor AP-2 alpha)
- wnt4 (wingless-type MMTV integration site family, member 4)
- wt1b (WT1 transcription factor b)
